BDNF signaling pathway
Homo sapiens, Enrichr library BioPlanet 2019

Set type: genes taking part in a curated pathway
Resource: https://tripod.nih.gov/bioplanet/

Genes (261):
ABCB1, ABLIM1, ADAMTS3, ADD3, ADM, ADNP, AKR1C1, AKR1C3, ALDH6A1, ALPL, AMOT, ANK3, APBA2, AQP3, ARPC1B, ASCL1, ATF3, ATP10D, ATP2B1, ATP6AP1, B4GALT6, BAX, BCL2L11, BDKRB2, BIRC5,
BMP2, BMX, BTG1, BTG2, C7, CADM1, CALR, CAMK4, CARM1, CAVIN1, CBFA2T2, CD200, CD58, CDC42EP4, CDH11, CDH2, CDKN1A, CENPF, CHGB, CHRNA3, CLCN5, CLIC1, CLU, CRABP2, CSPG4,
CXCL12, CYP2A13, CYP51A1, DCX, DDIT3, DDX17, DKK1, DLC1, DLST, DNAJA1, DNAJB1, DNAJB5, DOCK4, DPYSL3, DUSP1, DUSP4, DUSP5, EGR1, EGR2, EGR3, EIF4B, EMP3, ESRRG, FADS1, FBN1,
FEM1B, FGF2, FHL2, FLNC, FNDC3A, FOS, FOSB, FOXC1, FOXN3, FOXO3, GADD45A, GAL, GAP43, GATA2, GATA3, GBE1, GCH1, GDF15, GEM, GFPT1, GNG11, GPRC5B, GSS, H1-10, H2BC5,
HBP1, HERPUD1, HGF, HMGB3, HNRNPH1, HPCAL1, HSPA1A, HSPA1B, HSPA5, HSPA8, HSPB1, HYOU1, ICA1, ID2, IER2, IFITM2, IGF2, IGFBP3, IGFBP4, IGFBP5, IGSF3, IL11, IL6, INPP1, INSIG1,
ITGA2, ITGB5, ITPKB, JAM3, JMJD6, JUN, JUNB, KCNK1, KIF22, KLF10, KLF6, KRT19, LAMA3, LDB1, LIMS1, LMNA, LMO4, LRBA, MAFF, MAP2K1, MAP2K6, MARCKS, MAST4, MGP, MYC,
MYDGF, MYH9, NFIB, NQO1, NR1D2, NR4A1, NR4A2, NR4A3, NTHL1, NTS, NUAK1, NUCB2, NUMA1, OSBPL1A, P4HA1, P4HA2, PCLO, PDE4B, PDGFRA, PDIA4, PDLIM3, PDLIM4, PDXK, PEG10, PHKB,
PHLDA2, PLAT, PLEKHA6, PLK2, PLP2, PMS2, PNISR, POLR2C, PPIE, PPP1R16B, PPP2R1B, PROX1, PRPF19, PRSS2, PRSS3, PSMB4, PTDSS1, PTGER2, PTGS1, PTGS2, PTPRK, PXDN, RAMP1, RAPGEF5, RBMS1,
RCC1, RECQL, RGS2, RHOB, RIMS3, RND3, RNU2-1, ROR2, RORB, RPS6, RPSA, S100A10, S100A11, S100A2, S100A4, SCHIP1, SEC22B, SEC24A, SEMA3A, SERPINE1, SERPINH1, SERPINI1, SFPQ, SH3BP5, SLC39A14,
SLC39A7, SLC7A5, SLIT3, SPP1, SRSF5, SSR1, STIP1, TAGLN, TFAP2B, TFDP2, TFPI2, TGFBI, TGFBR2, TIMP1, TMED9, TMOD1, TPBG, TRAF3IP2, TRB, TRIB2, TUBB, TWF2, TXNIP, UGDH, UPP1,
VCAN, VCL, VEGFA, VIP, VSNL1, WDR1, XBP1, ZEB1, ZFP36, ZKSCAN1, ZYX
